# PD226796

Organism: Homo sapiens
Source: Probes & Drugs

Targets (10):
- MAPT (microtubule associated protein tau): biochemical pActivity 4.8
- AMPC: biochemical pActivity 6.5
- HPGD (15-hydroxyprostaglandin dehydrogenase): biochemical pActivity 4.8
- KMT2A (lysine methyltransferase 2A): biochemical pActivity 5.05
- ALDH1A1 (aldehyde dehydrogenase 1 family member A1): biochemical pActivity 4.45
- MEN1 (menin 1): biochemical pActivity 5.05
- RORC (RAR related orphan receptor C): biochemical pActivity 4.45
- TGR: biochemical pActivity 4.25
- KDM4E (lysine demethylase 4E): biochemical pActivity 4.45
- HTT (huntingtin): biochemical pActivity 4.45
